# PMC7339281 F2

Organism: Homo sapiens
Source: Enrichr library PFOCR Pathways 2023
Set type: genes read from a pathway figure of a published paper
Resource: https://pfocr.wikipathways.org/

Genes (9):
- LEF1 (lymphoid enhancer binding factor 1)
- METTL3 (methyltransferase 3, N6-adenosine-methyltransferase complex catalytic subunit)
- EGFR (epidermal growth factor receptor)
- MYC (MYC proto-oncogene, bHLH transcription factor)
- IGF2BP1 (insulin like growth factor 2 mRNA binding protein 1)
- AFF4 (ALF transcription elongation factor 4)
- PTEN (phosphatase and tensin homolog)
- DGCR8 (DGCR8 microprocessor complex subunit)
- ATAD2 (ATPase family AAA domain containing 2)

Study: PMC7339281
